# TIOTIDINE

Organism: Homo sapiens
Source: DSigDB
Evidence: ChEMBL activity

Targets (2):
- CYP2D6 (cytochrome P450 family 2 subfamily D member 6 (gene/pseudogene)): AC50 1258.93 nM; Potency 1258.9 nM
- CYP3A4 (cytochrome P450 family 3 subfamily A member 4): AC50 15848.9 nM; Potency 15848.9 nM
